# DIZOCILPINE

Organism: Homo sapiens
Source: DGIdb

Targets (6):
- CBX1 (chromobox 1): DTC
- GRIN1 (glutamate ionotropic receptor NMDA type subunit 1): DTC
- GRIN2A (glutamate ionotropic receptor NMDA type subunit 2A): blocker; DTC, GuideToPharmacology
- GRIN2B (glutamate ionotropic receptor NMDA type subunit 2B): blocker; GuideToPharmacology
- GRIN2C (glutamate ionotropic receptor NMDA type subunit 2C): blocker; GuideToPharmacology
- GRIN2D (glutamate ionotropic receptor NMDA type subunit 2D): blocker; GuideToPharmacology
